Monocyte, Bronchoalveolar lavage
Homo sapiens, CellMarker 2.0

Cell Ontology: CL:0000576
Papers: Circuits between infected macrophages and T cells in SARS-CoV-2 pneumonia. Nature 2021 (PMID 33429418)
Tissue: Bronchoalveolar lavage
Condition: normal

Marker genes (2):
- HLA-DR: experiment (PMID 33429418)
- CD4 (CD4 molecule): experiment (PMID 33429418)
